Disease: retinitis pigmentosa 32
Species: Mus musculus
Database: Alliance of Genome Resources disease annotations
Description: A retinitis pigmentosa that has material basis inhomozygous mutation in the CLCC1 gene on chromosome 1p13.
Identifier: DOID:0110355
Synonyms: RP32
Parent terms: is a retinitis pigmentosa
Evidence codes: IEA electronic annotation

Associated genes (1):
- Clcc1 (chloride channel CLIC-like 1): implicated via orthology, IEA based on CLCC1 (Hsa)
